Disease: inflammatory bowel disease 30
Species: Homo sapiens
Database: Rat Genome Database disease ontology annotations
Description: An inflammatory bowel disease characterized by abdominal pain and watery or bloody diarrhea, with changes in the intestinal tract consistent with Crohn disease that has material basis in heterozygous mutation in the CARD8 gene on chromosome 19q13.33.
Identifier: DOID:0112154
Synonyms: CARD8-RELATED CONDITION; IBD30; inflammatory bowel disease (Crohn disease) 30
Parent terms: is a inflammatory bowel disease; is a autosomal dominant disease
Evidence codes: IAGP association of genotype and phenotype

Genes annotated directly (1):
- CARD8 (caspase recruitment domain family member 8): IAGP from ClinVar; IAGP from OMIM; IAGP from ClinVar PMID:25741868; 1 more
